Organism: Xenopus tropicalis
Source: Alliance of Genome Resources disease annotations
Evidence codes: IEA electronic annotation

Associated genes (1):
- fxyd2 (FXYD domain containing ion transport regulator 2): implicated via orthology, IEA based on FXYD2 (Hsa)

Disease: renal hypomagnesemia 2
A hypomagnesemia characterized by autosomal dominant inheritance of hypomagnesemia due to renal magnesium loss that has material basis in heterozygous mutation in the FXYD2 gene on chromosome 11q23.
Identifier: DOID:0060885
Synonyms: autosomal dominant primary hypomagnesemia with hypocalciuria; FXYD2-RELATED CONDITION; HOMG2; magnesium loss, isolated renal; magnesium wasting, renal
Parent terms: is a primary hypomagnesemia; is a renal tubular transport disease
